# ZNF155 (zinc finger protein 155)

Organism: Homo sapiens
Source: ChEA3 tissue library, endocrine glands
Content: genes co-expressed with the factor in samples of this tissue

Co-expressed genes (300):
SLC35A2, ZNF787, ZNF473, ARL8B, ZNF441, M6PR, RCOR1, ARL13B, PI4K2A, ZNF627, LAMP2, PSEN1, EIF4H, TRMT61A, MCM7, ZNF146, DYRK3, MTPN, ZNF700, SLC9A6, SOCS4, DDX20, TIPARP, ZNF887P, ZFYVE1,
DMRTA1, ZNF256, ARL5B, ZNF649, YES1, DOHH, ELL, KCTD7, GNG12, RRAGD, HEXB, PTGS2, ZNF35, CDKN2AIP, CEND1, RP4-814D15.1, ZNF324, RP11-1070B7.2, NUFIP2, NCR3LG1, BRAP, RBM27, YWHAG, MAGEA12, ZBTB11,
PSMD8, RAB8B, RRN3, SGPP1, ILRUN, ODC1, CELF1, BAZ1B, HBP1, ERF, ARRDC4, RPS6KA3, KLHDC10, USP12, ZNF433, KPNA4, ZNF300, SLC19A2, MMGT1, MAD2L2, NEU1, ZNF625-ZNF20, FERMT2, RNF114, ATP6V1B2,
GPR3, BUD13, AC004951.5, TRIM62, NUP58, MAGEC2, KLF10, ZSWIM4, SYNJ1, ZNF398, CABLES2, MAGEA1, RBL1, MTND4P32, HMGB1P14, ETF1, RPL21P121, SHOX2, HNRNPK, LIN54, SRPK2, SUCLA2P2, CLCF1, NXT2, PWWP2A,
KLHL26, GBA1, CAVIN1, RAD23B, RALGAPA1P1, RBM24, MAGEA2B, UFM1, TET1P1, PNP, BRAF, ZNF184, ZBTB9, AFTPH, PNRC2, PLEKHF2, GPNMB, RP11-30H9.1, TNPO2, RP11-1070B7.3, RASAL2, MEX3C, IFRD1, PVR, CHIC1,
CDK2, KYAT1, RP11-272L13.4, AC073091.2, ZNF878, CD70, ZBTB33, TLCD3A, ZNF367, AC004980.10, B3GNT5, CTBP2P8, TIFA, CSAG1, KLHL25, TOR1B, USP36, ARRDC3, ISL2, RLF, ZNF680P1, RP11-673E1.3, C4orf46, NENF, ULBP3,
SLC39A14, CDC42, HES4, DRC2, PPP1R15A, KRT18P54, NUP153, MKRN2, SCYL2, CFHR3, CHD1, AGFG1, PPT1, VEZF1, E2F3, AMD1, ZSCAN21, MYH13, E2F1, MAGEA2, CTD-2540L5.9, ZBTB6, HIF1A, ARHGAP5, TAF9,
CCNT2, TBC1D22B, RAD17P2, TRPC4, AC009022.1, TTI1, MFAP3, CXADR, MAGEA3, OCLM, MAX, VCX3A, CLDND1, TMBIM6, RP11-259G18.2, CCNT1, ZNF282, ATAD2, PEA15, RPRD1B, MAGEA9B, RP11-959I15.1, NOP9, SAR1A, SET,
VMA21, MTND5P26, HAPLN1, SF3A2, HRK, RABGEF1, RBM15, SEC61A2, VPS18, WDR49, TRIP6, ELOVL7, RFX1, TWSG1, OTOGL, SMPD2, RP11-330M2.4, RHEB, SMURF1, RP11-235P11.1, YTHDF2, THAP12P3, CDH24, BATF3, MXD1,
ATG4D, ZBTB34, NFYA, ONECUT2, DTL, TMEM59L, SLK, SERPINB2, NAMPTP1, AFG2B, AC004980.7, MOB2, UBE2E1, RP11-18B3.2, PAGE2, PAICSP1, XRCC3, SLC3A2, CTD-2561J22.2, MEX3D, MDFIC, ZBTB10, UBQLN1, EGFL6, PTAR1,
ZNF670, VGF, MAPRE1, LARP1B, ALKBH1, COX6A1P2, ATP6V1D, ADAM20, ZNF800, EXT2, PPM1AP1, RP11-393I2.2, LEMD3, POFUT2, GPBP1L1, GEM, NUMB, AAGAB, SLC6A8, CRYZP1, FAM111B, FBXO33, AC145212.2, RP3-407E4.4, USPL1,
PGAP6, AC011290.5, VCX3B, PLAGL2, CYCS, RPL7AP65, CHD8, NFIL3, TUFT1, RNF185, CD164, MTATP6P19, SART3, REPIN1, EPHA5, HDGFL1, BRI3, RP11-767N6.2, NEMP1, EAF1, CLTC, GORAB, PDHA1P1, LBP, OR2L1P
